microRNA set: TPM1
Species: Homo sapiens
Database: miEAA, miRTarBase mature

microRNAs (21):
- hsa-miR-6071
- hsa-miR-1-3p
- hsa-miR-8064
- hsa-miR-6761-3p
- hsa-miR-124-3p
- hsa-miR-34a-5p
- hsa-miR-145-3p
- hsa-miR-6831-3p
- hsa-miR-133a-3p
- hsa-miR-155-3p
- hsa-miR-3174
- hsa-miR-10b-5p
- hsa-miR-6825-3p
- hsa-miR-21-5p
- hsa-miR-3685
- hsa-miR-6828-3p
- hsa-miR-3679-5p
- hsa-miR-497-5p
- hsa-miR-1185-5p
- hsa-miR-3605-5p
- hsa-miR-892a
